# autosomal recessive intellectual developmental disorder 3

Organism: Danio rerio
Source: Alliance of Genome Resources disease annotations
Evidence codes: IEA electronic annotation

An autosomal recessive intellectual developmental disorder that has material basis in homozygous mutation in the CC2D1A gene on chromosome 19p13.

Associated genes (1):
- cc2d1a (coiled-coil and C2 domain containing 1A): implicated via orthology, IEA based on CC2D1A (Hsa)

Identifier: DOID:0081179
Synonyms: CC2D1A-RELATED CONDITION; CC2D1A-RELATED DISORDERS; INTELLECTUAL DISABILITY, AUTOSOMAL RECESSIVE 3; mental retardation, autosomal recessive 3; MRT3
Parent terms: is a autosomal recessive intellectual developmental disorder
